FOSL1 (FOS like 1, AP-1 transcription factor subunit)
Homo sapiens, ChEA3 tissue library, cervix

Content: genes co-expressed with the factor in samples of this tissue

Co-expressed genes (300):
BCL2L1, GPX3, PMEPA1, EPHA1, TAGLN3, SH2D5, IL12RB2, ARL9, C1orf116, KDF1, MDFI, KLRG2, AMOTL2, STK24, PPARD, ETS1, PHLDA1, CDCA4, WNT9A, LAMB3, TBC1D2, KLK4, NKX2-4, TNIP1, WFDC5,
CDK6, MAP2K3, TACSTD2, PHYHIPL, TGFA, LL0XNC01-221F2.2, AJAP1, KCNQ5, FAM181B, SLC9A1, CBLC, AC093162.5, POU4F1, AFAP1L1, CST6, CCNK, CDC50B, TMEM125, TUFT1, RBBP8NL, CCND1, OVOL2, F3, CLDN1, MRGPRX3,
BNC1, LAMA3, PLXNA2, CDH3, EMP1, ACTN1, WNT7A, EHD1, INPP4B, CLDN7, CTCFL, SEMA7A, TMEM171, TNS4, EPHB2, HMGA2, GSTP1, BMAL2, GOLT1A, LRRC8A, TP63, ZBED2, NKX1-2, MARCHF4, EFNB1,
ITGA6, NAV3, AFAP1L2, SOX15, ADGRF4, P2RY2, GPAT2, PSMC1P9, FGF5, SDC4, COL17A1, QRFPR, SFN, PRR18, GJB3, CDC42EP2, EFNB2, RP11-402P6.12, SERPINB2, NETO1, BLCAP, MICALL1, DSC3, ARF6, KRT6A,
FST, RSPO4, CTC-454I21.3, PTBP3, ZNF732, PXN, ZFP36L1, NLRP2B, ISM2, SHROOM2, KRTAP2-3, OXGR1, ELAVL2, EHF, LRRC10B, HMGN2P18, ZNF560, KRT5, OPN5, MBP, YWHAZ, DCBLD2, JAG1, SLFN13, PTPRZ1,
STEAP1B, ARB2BP, TMEM40, SORCS3, ANKRD20A10P, SERPINB7, IRF6, NUAK2, INSYN2B, MYH15, NHLRC1, OR2W3, GALNT3, LAD1, ANXA8, ANKRD65, KCNS1, PALM2AKAP2, ZNF878, ITGA3, COL22A1, SLC20A2, CNTNAP3P2, LAMC2, KHSRPP1,
BMS1P13, PPIAP9, GNA15, LRRN4, APCDD1L, LHX1, TMCO5B, PTPN1, ABCB11, GJB2, MYO1B, SLC2A9, RP11-1070B7.2, XDH, SDR42E1, ARHGAP29, ZNF542P, MTSS1, GALNT14, YWHAB, GABRA5, FLRT3, CRYBG1, PORCN, ESX1,
RAB38, MYH16, AC125238.2, IGF2BP2, RNF4, MICAL2, PYGB, THBS1, CTNND1, FERMT1, NIP7, ASB1, TNFRSF6B, SKI, HCG4, CTSE, CDH1, CGB8, ASIC2, SH3RF2, RPS26P4, FKBP1A, RPRD1B, RPL36AP15, MIX23P1,
SERPINB5, ALCAM, ADGRF2P, EIF1AD, SPINT1, BNIP3P17, S100A14, PLAU, ST6GALNAC2, FAM3C2P, INAVA, AC007919.18, EPCAM, RIPPLY2, LRRC8C, SPINT2, PCDHAC1, PTPN20, ARL4C, SOX9, PTHLH, CCDC85C, PPP1R14C, CGB7, RPSAP52,
CABLES2, ARTN, DRAP1, PAK2, EDARADD, CDS1, HAS2, B3GAT3P1, HTR1B, IRX4, NCEH1, GYG1P1, RPL7AP28, KRT79, CAPN1, EVA1A, FLRT2, CTSV, FHOD3, C11orf68, GPR39, AC008522.1, CYP2J2, TRNP1, FBXL21P,
MECOM, LHX6, VEGFC, PCDHGC5, BCRP4, TPT1P6, MATN3, HMGA1P1, HSD17B3, DUSP4, SRC, BEX1, EMB, BCAR3, VWA2, DUX4L34, HNRNPUL2, AC087762.1, KRT19P1, RP11-548K12.1, IGKV1OR-2, KRT19, AL590763.16, DGKA, GYG1P3,
NPBWR1, AC007041.2, OCIAD2, RGS20, PSPC1P2, TBX18, TNC, PRNP, ACTG1P11, ACTG1P2, ALDH1A3, NIPAL1, AC005336.4, FOXD1, STEAP1, LPAR3, ACTBL2, ATP8B1, CRABP2, TIPARP, ARHGEF35, SHC1, ITCH, KRT17, MAP2K1
